Organism: Drosophila melanogaster
Source: Alliance of Genome Resources disease annotations
Evidence codes: IEA electronic annotation

Associated genes (1):
- Ccdc56 (Coiled-coil domain containing 56): implicated, CEC (P{GD12199}unspecified) PMID:35663391 | implicated via orthology, IEA based on COA3 (Hsa)

Disease: mitochondrial complex IV deficiency nuclear type 14
A COX deficiency, benign infantile mitochondrial myopathy that has material basis in compound heterozygous mutation in the COA3 gene on chromosome 17q21.2.
Identifier: DOID:0070499
Synonyms: COA3-RELATED CONDITION; MC4DN14
Parent terms: is a autosomal recessive disease; is a COX deficiency, benign infantile mitochondrial myopathy
